increased submandibular gland size
Mus musculus, Mouse Genome Informatics, Mammalian Phenotype annotations of single-gene genotypes

increased size of either of the large major salivary glands situated beneath the mandible

Identifier: MP:0009521
Synonyms: enlarged maxillary gland; enlarged submandibular gland; enlarged submaxillary gland; increased maxillary gland size; increased submaxillary gland size
Parent terms: is a abnormal submandibular gland morphology

Genes whose perturbation gives this phenotype (1):
- Traf3ip2 (TRAF3 interacting protein 2): Traf3ip2<tm1.1Lix>/Traf3ip2<tm1.1Lix> PMID:18624351
